Organism: Mus musculus
Source: Gene Ontology annotations
Aspect: biological process
Evidence codes: IEA electronic annotation; ISO sequence orthology; ISS sequence or structural similarity

Genes annotated directly (1):
- Oma1 (OMA1 zinc metallopeptidase): involved in, ISS; IEA; ISO

Further genes annotated to more specific terms (3):
Adck1, Micu1, Pink1

GO term: regulation of cristae formation
Any process that modulates the frequency, rate or extent of cristae formation.
Identifier: GO:1903850
Parent terms: is a regulation of mitochondrion organization
Regulates: regulates cristae formation
Child terms with annotated genes: positive regulation of cristae formation (3)
